L-valine:2-oxoglutarate transaminase activity
Schizosaccharomyces pombe, Gene Ontology annotations

Catalysis of the reaction: L-valine + 2-oxoglutarate = 3-methyl-2-oxobutanoate + L-glutamate.

Identifier: GO:0052655
Synonyms: L-valine aminotransferase activity; L-valine-2-oxoglutarate transaminase activity
Parent terms: is a branched-chain-amino-acid:2-oxoglutarate transaminase activity
Aspect: molecular function
Evidence codes: IBA biological aspect of ancestor; IEA electronic annotation; IGI genetic interaction

Genes annotated directly (1):
- eca39 (branched chain amino acid aminotransferase Eca39): enables, IGI with UniProtKB:P38891 PMID:9483807; IBA; IEA
